Gene set: transforming growth factor beta receptor signaling pathway
Species: Danio rerio
Database: FishEnrichr library Phenotype GeneRIF Predicted zscore
Set type: genes predicted for the term from their co-expression with genes already linked to it

Genes (76):
smad5 cdh5 llgl2 akap12b lft1 tcf21 hcfc1a tbp dvl2 pmelb uhrf1 axin1 lft2 sox7 ctnnb2 ncaph kif7 mxtx2 tnpo2a ror2 cdc6 wnt11 gas2l3 sass6 has2
prdm1a tbx18 acvr1l ctcf snai1a gata5 acvr2ba elovl7b vrtn racgap1 trpv4 itga5 dock1 slc43a1a ddx39ab her11 wnt8a tdgf1 sall4 epb41l5 efnb2b cnot8 caprin2 hdac1 ctnna1
dock5 ncapd2 rac1a nanog ninl cdt1 her5 grhl3 tbx16 klf17 nucleolin irag2 irx7 pnn socs3a pou5f3 epas1b chd7 dtl brd2a desi2 pnrc2 pak4 bmp7a rbpja
cdc25b
